# histone lactyltransferase (CoA-dependent) activity

Organism: Sus scrofa
Source: Gene Ontology annotations
Aspect: molecular function
Evidence codes: IEA electronic annotation

Catalysis of the reaction: (L-lysyl-[histone] + lactoyl-CoA = CoA + H+ + N(6)-lactoyl-L-lysyl-[histone].

Genes annotated directly (1):
- EP300 (E1A binding protein p300): enables, IEA

Identifier: GO:0120301
Synonyms: histone lactyltransferase (CoA dependent) activity; histone lactyltransferase activity (CoA dependent)
Parent terms: is a peptide lactyltransferase (CoA-dependent) activity; is a histone modifying activity
